Organism: Mus musculus
Source: miEAA, NPInter mature

microRNAs (28):
- mmu-miR-291b-3p
- mmu-miR-542-3p
- mmu-miR-20a-3p
- mmu-miR-294-3p
- mmu-miR-374b-3p
- mmu-miR-23b-3p
- mmu-miR-155-5p
- mmu-miR-300-3p
- mmu-miR-130a-3p
- mmu-miR-329-3p
- mmu-miR-20b-3p
- mmu-miR-130b-3p
- mmu-miR-186-3p
- mmu-miR-362-3p
- mmu-miR-124-3p
- mmu-miR-23a-3p
- mmu-miR-1931
- mmu-miR-764-3p
- mmu-miR-6383
- mmu-miR-654-3p
- mmu-miR-671-3p
- mmu-miR-93-3p
- mmu-miR-674-3p
- mmu-miR-291a-3p
- mmu-miR-106a-5p
- mmu-miR-3470a
- mmu-miR-17-3p
- mmu-miR-106b-3p

microRNA set: Bicd2
